Organism: Xenopus laevis
Source: Alliance of Genome Resources disease annotations
Evidence codes: IEA electronic annotation

Associated genes (2):
- slc39a14.S (solute carrier family 39 (zinc transporter), member 14 S homeolog): implicated via orthology, IEA based on SLC39A14 (Hsa)
- slc39a14.L (solute carrier family 39 (zinc transporter), member 14 L homeolog): implicated via orthology, IEA based on SLC39A14 (Hsa)

Further genes annotated to more specific terms (37):
tnfsf11.L, ankh.S, ikbkg.L, plekhm1.L, tmem53.S, tgfb2.L, lrrk1.L, lemd3.S, map2k1.L, gja1.S, lrp6.L, tnfrsf11a.S, axin1.L, clcn7.L, tgfb2.S, lrp6.S, tcirg1.L, plekhm1.S, snx10.S, tnfsf11.S, ca2.S, tgfb1.S, gja1.L, ca2.L, axin1.S,
ostm1.S, tnfrsf11a.L, map2k1.S, amer1.L, ostm1.L, lemd3.L, tmem53.L, polr3b.S, lrp5.L, snx10.L, amer1.S, tgfb1.L

Disease: osteosclerosis
A bone remodeling disease that results in abnormal elevated bone density or mass.
Identifier: DOID:4254
Synonyms: osteoscleroses
Parent terms: is a bone remodeling disease
Child terms with annotated genes: hypomyelinating leukodystrophy 8 (1); osteopathia striata with cranial sclerosis (2); craniodiaphyseal dysplasia (4); craniometaphyseal dysplasia (3); Worth syndrome (1); osteosclerotic metaphyseal dysplasia (1); Osteopoikilosis (2); osteopetrosis (18); melorheostosis (2); Camurati-Engelmann disease (4)
